# FOXP3 17237761 CHIPCHIP TREG MOUSE

Organism: Mus musculus (genes given as human orthologs)
Source: ChEA3, literature ChIP-seq library
Content: genes bound by the factor in one published ChIP-seq study

Putative targets (139):
ELF1, ACTR3, RAB19, SCN8A, ANKH, NRP1, RHOH, HIF1A, SUMF1, SRPK1, LSM5, MRTFA, STK24, HJV, UBE2H, SGMS1, MRS2, RGS10, UST, PLCG1, PARM1, TRIB2, CD44, GRB14, NR2E3,
ANXA1, NR4A3, RRAS2, ETS1, PIAS2, SATB1, IFNG, TLR8, LRIG1, IMPA1, IFT80, CNGA1, RAP1A, ELMO1, NRIP1, F2RL1, KDSR, ENPP1, MGAT5, TLR6, PDE7A, CCR7, PSD4, AXL, GGTA1P,
BTLA, SGCE, REEP3, TOP2B, AMOT, EXT1, RBL2, PTBP3, RASA3, AMPH, RBL1, ICOS, PTK2B, KLF3, PLCE1, SNX9, AHR, SP100, CD53, SMAD3, MAK, ABTB2, BCL6, PTPRC, EXOC2,
TRAF3IP3, IL7R, TRAT1, HEXIM1, FBLN5, ELK3, STAT4, CD28, NSMAF, CDK17, LNX2, PRRG4, ICA1, LATS2, TRIB1, JAK1, FRS2, VPS54, CADPS, KLF6, IFIT3, KAT6B, WDR45, BCL2, TTC5,
PAG1, ECI2, TPP2, FAM3C, XCL1, TLK1, MBNL1, CTLA4, DAD1, NINJ2, WDR35, NR5A2, PTPRK, C21orf91, PARK7, UTP3, ITM2B, RGS13, IRF2, CD200R1, ETV3, SLC12A7, OLIG3, ASXL1, RFX3,
PELI1, WDR37, IRF4, ZBTB1, ST6GAL1, CMAHP, NEK7, CNOT2, ZPBP2, GBP5, CD69, IL2RA, KLF2, COXFA4L3
